Set: Childhood Myelodysplastic Syndrome
Species: Homo sapiens
Database: Harmonizome dataset DisGeNET Gene-Disease Associations
Link: https://www.disgenet.org/browser/0/1/0/C2347761
Set type: disease
Association: gene-disease associations curated from genetic association studies
Measurement: genetic association by data aggregation from genome-wide association and other genetic association studies

Genes (308):
RPS19 AR EGR1 PDE4A SF3B1 EPO HAVCR2 CREBBP EIF4E BCOR CD6 CXCR4 TGFB1 HPGDS PPM1D PRDM2 FLT1 DROSHA MVD CALCA KDM6B CDKN2B GPX3 DLK1 DERL1
GLI1 THPO SIPA1 GOT1 PCNA DDX41 CD14 TERT PIK3CA ALK MEIS1 GFI1 CHEK2 PLCB1 THY1 ZRSR2 PIK3CG ABAT CLEC12A HLA-DRB1 NF1 POGLUT1 MAPK14 AGFG2 AMACR
CSF2 CSF1R GLIPR1 IL2 POLDIP2 APAF1 PIK3CD MNDA HAMP COMMD3-BMI1 BCL2 DLX4 IL3 PURB CALR FHIT MYB HLA-A PSIP1 CTAG1A NSD3 CXXC4 MLF1 ABL1 EBF1
IL10 RPS14 KIT MYOM2 EZH2 TRIB2 SLC7A5 XRCC2 ATN1 DAB2 CDKN1C RUNX1T1 CD55 PIAS2 NRAS IRS2 TP53 GFI1B PDCD6 OPRK1 SUB1 CXCL8 KIR3DL1 ERCC2 ZBTB17
SUZ12 ACSL5 CD36 PCM1 ITGB3 RIT1 NQO1 DNMT3A CCND1 TNFRSF10B GSTM1 SLC17A5 ETS1 CTNNB1 HMGB1 RUNX1 SETD2 PPARG AHSA1 FLT3 MLLT11 TET2 CNTNAP1 KMT2A COLEC10
HBA2 PIK3CB CD38 TGFBR2 TRIB1 CTNNA1 CSNK1A1 GH1 SCN4A HLA-DPB1 PCBP4 SBDS SOX7 LYL1 AURKB ARHGAP26 IRAK1 TFR2 RNF19A CRBN CFLAR GP9 HBA1 ATRX NLRP3
RARA GATA1 SFTPA1 MMP9 OPN1LW MEFV ERFE MPO NME4 U2AF1 TNF CD44 XRCC1 GATA2 ACSL6 PAFAH1B1 ZMYND10 SOCS1 NCAM1 ERCC6 GRAP2 S100A8 ITGA2B HIPK2 FHL2
KITLG RAD51 THBD MPL SPAG6 MMP2 SPARC ANKRD28 SETBP1 IRF1 KRAS WT1 EVPL TOP2A S100A9 ATF7IP ARHGAP24 UBE2N IDH2 MRPL28 BCL2L10 TBC1D9 CSF3R FASLG FBXL5
AIMP2 PAG1 SRSF2 MDM2 G6PC3 GSTT1 YWHAE HSPA9 CASP5 CTAG1B GEM NPM1 CCR7 ATG3 UROS RARS1 SEMG1 MAPK8 RGPD2 TNFRSF10A PAK1 ID4 ETV6 CHST9 CHGB
RBM45 MAPK1 TIE1 ANGPT2 IDH1 CSF3 FOS NXT1 TWIST1 TRIM33 SLU7 CD59 CDH1 PURA AP5M1 CD34 TP73 GPR68 RPL23 STAT3 ASXL1 HRAS TNFSF10 CDKN2A SLC29A1
DDX10 MAD1L1 BRD4 TSHZ2 MAML2 DAPK1 ATG7 FANCB HIF1A FECH CTC1 CEBPA HDAC9 STMN1 MXD1 TIFAB CYP3A4 GDE1 TP63 NOP2 HOXD13 ISG20 AURKA ZMAT4 DICER1
TPMT FRYL SLC25A37 SIRT1 MARCHF1 PTPN11 BCR JAK2 ABCB1 HFE NUP98 SCT FOXP1 RRM2B IL3RA HOXA9 SALL4 VPS51 WRN MECOM LIG4 ANKRD26 BRCC3 IL2RA FANCD2
CIB2 MYD88 BMI1 DNMT1 DDIT3 TCF21 PARP1 CRK
